ZNF555 (zinc finger protein 555)
Homo sapiens, ChEA3 tissue library, all tissues

Content: genes co-expressed with the factor in samples of this tissue

Co-expressed genes (300):
SANBR RGPD5 PCDH11Y PCDH11X JAKMIP2 RP11-307A17.2 RP5-1000K24.2 BTBD8 OLA1P3 GPR6 SPATA6L HTN1 DET1 AC007318.5 TCF23 PKD1L2 ZNF382 LRIG2 FBXL2 PDE6A FOXL2NB CATSPERG UGGT2 AP006285.1 AP006285.2
TCEANC GTF2IP7 HELZ RUFY2 RP11-455G16.1 ZNF713 ASB3 GRIA2 ASPA ZNF627 RSPRY1 ZNF793 ZNF675 WDR17 PNPLA8 MYT1L LHX4 PCDHGA8 ZNF776 C2orf92 RP5-1063M23.3 RP11-153M7.3 AC156455.2 ZBTB8B RP11-820K3.3
CAAP1 MBD5 SPINK8 HCAR1 RANBP17 KCNV1 PXYLP1 CSNK2A3 KIAA2012 TSLIG3C TMEM213 MYCBPAP DYNAP MDM4 POLN LHFPL5 ZNF667 OPRD1 DENND2C PAAF1 RP11-123N4.4 AP4S1 FER DOCK8-AS1 ZNF626
CRX CCDC30 MEIOC TEX35 ZNF177 HYPK CATSPERB H3-3B DUS4L TUBD1 CCDC169 CCDC90B GSTA4 ZNF891 ZNF470 AP002962.1 POU5F2 ZNF264 MYH15 AL365202.1 ZNF774 CEP112 NXNL2 MCF2L2 EFCAB3
TMEM105 ZNF483 STRC RP11-74M13.4 PCDHA4 ZNF568 C2orf81 UNC79 PCDHB14 ZNF674 CXADR MPV17L FAM227A LINC02898 AGBL3 LRRC36 NPAP1 DNAJC18 YWHAQP5 CDKL5 RP11-17M15.2 FBXW12 SKP1 CCDC122 CYB5R5
UBXN2A ARHGAP28 RP11-646I6.3 ZNF714 CFAP69 RGPD6 TRIM73 ARSG RP11-1016B18.1 IZUMO2 CASP16P EPB41L4A TIGD1 C4orf36 LDHAL6CP RP11-578O24.2 OR7D2 AC008072.1 CERS5 ALG11 RPS20P22 CLEC1A ZNF716 MLLT11 RP11-492D6.3
ANKRD12 ZNF19 ATP1A4 AC063976.7 FAM221A RP11-428G5.7 CCDC27 FAM228B HSP90AB2P RP11-515E23.1 NEK1 PATE4 RP11-44F14.1 RP11-453N18.1 ACOT11 ZNF91 C12orf60 TNR ZNF8 CTC-281F24.3 ZDHHC15 CDH18 KLHL7 PPP5D1P CFL1P1
RAD52 RP11-177B4.1 AMN1 ZNF250 RP11-344E13.1 TSC22D1 USHBP1 OTUD6A CATIP TAF1L NAPG PCDHB13 AGO3 LINC02210 ZNF791 CEP95 C17orf75 CFAP92 RP11-111M22.2 ZNF557 CLLU1 CFAP97D1 INO80C VEZF1 SUGT1
ZNF471 ZNF814 MSANTD1 ZNF549 SPATA1 FGF13 IAH1 ANKS1B PRDM5 GPR82 CCDC38 ZNF329 PABPC1P11 TMEM68 RP1-76C18.1 NRXN1 GSG1 HINFP FBXO48 RO60 SEC14L6 ZNF486 ZNF253 RP11-15G8.1 LCLAT1
FER1L5 ZNF99 SCAPER CRYZL1 ZNF585A TULP4 MTND4P30 RP11-568K15.1 PTGES3L C9orf85 ZNF124 PTBP2 MARCHF6 REV3L EFCAB6 RFTN2 MORN3 WTAP ZNF233 PFN2 ETNK1 F2RL3 SNTG1 RGSL1 CRPPA
CEP57L1 FXYD6 GPBP1 OR4A14P ZNF559-ZNF177 ZSCAN30 ZNF280D EYS ULBP1 NUDCD2 TCF4 GSTO2 NRG4 WSB1 SAR1A ADGRD2 HAP1 FNBP1L PSPHP1 MRPL42 RP11-454F8.2 CLCC1 RPAP2 TRAPPC2 RP11-44D5.1
CADM1 ZNF37A C8orf34 AKR1B15 PPIP5K2 RBM34 PLEKHD1 FAM241B ZNF677 GPR137C GSTCD NOL4 ACTG1P9 KCNE4 ORC4 QTRT2 WTIP TRA2A TIAM2 PCDHB16 ZNF570 STPG1 SDCCAG8 CABP4 ZNF670-ZNF695
